Gene list: PMC8586648-Table1.docx-0-HNF4A HNF4A
Species: Homo sapiens
Database: Enrichr library Rummagene transcription factors
Study: PMC8586648
Set type: gene sets mined from supplementary tables of open-access papers
Resource: https://rummagene.com/

Genes (15):
BLK CEL GLUD1 GLUD2 GNAS HADH HNF1A KCNJ5 KISS1 KISS1R KLF11 LHCGR NEUROD1 PAX4 UCP2
